Organism: Mus musculus
Source: Alliance of Genome Resources curated wild-type expression
Aspect: anatomical structure

Genes expressed here (11):
- Papss2 (3'-phosphoadenosine 5'-phosphosulfate synthase 2): (TS21, RNA in situ) PMID:17436279
- Ptp4a1 (protein tyrosine phosphatase 4a1): (TS21, RNA in situ) PMID:10194868
- Bmp6 (bone morphogenetic protein 6): (TS21, RNA in situ) PMID:17066377
- Fancc (Fanconi anemia, complementation group C): (TS21, RNA in situ) PMID:8789444
- Col2a1 (collagen, type II, alpha 1): (TS21, immunohistochemistry) PMID:1879364
- Tcf7 (transcription factor 7, T cell specific): (TS21, RNA in situ) PMID:8223271
- Apod (apolipoprotein D): (TS21, RNA in situ) PMID:11744388
- Zfp422 (zinc finger protein 422): (TS21, immunohistochemistry) PMID:12952191
- Sim2 (single-minded family bHLH transcription factor 2): (TS21, RNA in situ) PMID:8661115
- Ccn1 (cellular communication network factor 1): (TS21, RNA in situ) PMID:1419914
- Gal (galanin and GMAP prepropeptide): (TS21, immunohistochemistry) PMID:19263439

Structure: basioccipital pre-cartilage condensation
Identifier: EMAPA:18012
Parent terms: is a chondrocranium pre-cartilage condensation; part of chondrocranium
